Transcription factor: ZNF703 (zinc finger protein 703)
Species: Homo sapiens
Database: ChEA3 tissue library, liver
Content: genes co-expressed with the factor in samples of this tissue

Co-expressed genes (300):
HOXB8, AXIN2, ASIC1, HOXB6, NQO1, JAG1, FAT1, HOXB9, HOXB3, BTG4, FAM171B, FOXQ1, CRABP2, NAT14, ADGRB2, FRMD5, TTYH3, SH3GL1, BMP4, CTB-50L17.10, SEPTIN9, PFKM, PIP5K1C, PERP, RNF43,
TMEM52B, MAPK12, PTK7, PLCB4, OLR1, HOXB5, RPS2, MAP2K2, HES4, GTF2IRD1, CBARP, CLPSL2, TAS2R38, SCX, CASTOR3P, DNAAF5, LZTS2, NXN, PRAG1, PLIN3, TXNRD1, TBX2, APOBEC3B, NEBL, MTCL2,
LZTS1, ZNF579, IFNL3P1, FAM171A2, ZNF503, RAI1, DLG3, CLIP2, GJA3, EEF1A2, NCS1, SOX12, DBN1, FAM234A, SLC1A5, ARHGEF17, PHLDA3, EVI5L, CCDC85B, SCAMP4, KRT71, RPSA, LIMK1, GAL, ABCC1,
AP2B1, NLGN2, RANBP3, EEF2, PLEKHG4, CLSTN1, CARM1, BTBD2, KITLG, MIER2, GTF2F1, ITM2C, FHOD1, ARSI, PDP1, HOMER3, CBX8, ASPHD1, CNTNAP1, RP11-178C3.8, TAF6, GLI2, GOLGA2P7, ANKS6, HSPB6,
SPINDOC, ENTREP3, DLX2, RCOR2, FSCN1, RP11-794P6.2, OLFML2A, EPHB2, CDH24, NETO2, PDE1C, TLE5, CTD-2108O9.4, MAFK, LRRC56, CAPNS1, CTXN1, DCTN1, GNL1, CA11, CTDNEP1, SPEM1, SMAD3, FZD2, TMEM184B,
GNA12, SCRN1, KCNF1, PDE4A, LOXL1, RP11-424C20.2, HSPA12A, ZNF385A, KCNK9, SMARCA4, PYCR1, CELSR2, TNFRSF19, TEAD2, EN2, HNRNPUL1, DVL2, SZRD1, ARF3, PPP1R14B, IFNGR1, TWIST2, SMIM45, LMNB2, HOXB7,
HLA-U, THY1, CNN2, SCARA3, BFSP1, SAMD11, MAP4, GAL3ST4, FJX1, UBTD1, SIX4, REEP2, SMARCB1, DLX4, FKBP10, SMARCD3, CKAP4, PCDHGC3, FOXL1, BSG, CCAR2, TRAF7, DAPK3, BDKRB2, NACC1,
NLE1, CSNK1G2, IQSEC2, PRMT1, SLC16A14, PTDSS2, TPM2, CSGALNACT1, ME1, RBM15B, SCARF2, SIX1, CNIH2, DNAJC5G, RPS18, SNRPA, PLPPR4, NKX3-2, RPL19, SYNC, UBE2Z, CYB5B, GPSM1, PKN1, HAGHL,
G6PC3, SYDE1, SCML2P1, TRIM62, AIF1L, CAMKK1, IL17RD, ARMC9, QTGAL, MAPK3, SLC25A6, SH3RF3, HMG20B, RP11-573D15.1, MTA1, ANKRD52, FOXF1, RP11-404P21.8, KHSRP, NT5DC2, ISL2, KAZALD1, C6orf118, PAK3, FGD1,
ARNT2, VAX2, FZD6, PIMREG, GLIS1, GSR, CHN1, SH3BP4, GLG1, TOR4A, DIRAS1, HUNK, RP11-5P18.10, TRERF1, TPD52L2, GPRIN1, RP11-598D12.4, TBC1D10B, POLR2C, FOXD1, ADRA2C, RASD2, PKM, SH3GL2, CD2BP2,
MMP17, NCOA5, RPL12, GSDME, ZNRF3, LIMA1, TAGLN, SLC39A6, SLC6A8, ULBP3, FBXO41, RPL29, CSNK1E, IMPDH2, RPL7A, TUBB3, RP11-404P21.9, SBK3, LPCAT1, AP1S1, MPP2, NSMF, SUFU, CDC37, CCDC102A,
CDK4, EVA1B, EYA4, DDA1, ASPNAT, NPM3, PIANP, PACS2, HDAC1, ARHGDIA, PDLIM7, FKBP9, PPM1G, SLC41A3, CTD-2537I9.19, ABL1, KIAA1549, ZNF496, CST9LP2, CUEDC1, PLCB3, GXYLT2, ANO4, FZD7, SGTA
